Organism: Homo sapiens
Source: Harmonizome dataset PFOCR Pathway Figure Associations 2024
Set type: pathway
Association: protein-pathway associations extracted from figures in published literature
Measurement: association by literature curation

Genes (15):
- EFNB1 (ephrin B1)
- BMP4 (bone morphogenetic protein 4)
- MEOX2 (mesenchyme homeobox 2)
- SHOX2 (SHOX homeobox 2)
- FGF10 (fibroblast growth factor 10)
- FGF7 (fibroblast growth factor 7)
- OSR2 (odd-skipped related transciption factor 2)
- SHH (sonic hedgehog signaling molecule)
- BARX1 (BARX homeobox 1)
- MN1 (MN1 proto-oncogene, transcriptional regulator)
- MSX1 (msh homeobox 1)
- TBX22 (T-box transcription factor 22)
- EPHB2 (EPH receptor B2)
- BMPR1A (bone morphogenetic protein receptor type 1A)
- OSR1 (odd-skipped related transcription factor 1)

Gene list: PMC3243091__F2
Molecular control of palatal shelf growth and patterning (Pathway Figure Optical Character Recognition, )
Study: PMC3243091
Link: https://pfocr.wikipathways.org/figures/PMC3243091__F2.html
